Organism: Macaca mulatta
Source: Gene Ontology annotations
Aspect: molecular function
Evidence codes: IBA biological aspect of ancestor; IEA electronic annotation

Genes annotated directly (1):
- SLC25A29 (solute carrier family 25 member 29): enables, IBA; IEA

GO term: high-affinity L-arginine transmembrane transporter activity
Enables the transfer of arginine from one side of a membrane to the other. In high-affinity transport the transporter is able to bind the solute even if it is only present at very low concentrations.
Identifier: GO:0005289
Synonyms: high affinity arginine transmembrane transporter activity; high-affinity arginine transmembrane transporter activity
Parent terms: is a high-affinity basic amino acid transmembrane transporter activity; is a L-arginine transmembrane transporter activity
